Life stage: 290 min post first-cleavage Ce
Species: Caenorhabditis elegans
Database: WormBase development annotations
Description: The time period encompassing the 290th minute post first cleavage at 20 Centigrade with respect to Sulston's lineage tree.
Identifier: WBls:0000401
Parent terms: is a occurrent; is a C. elegans life stage occurring during gastrulation; part of gastrulating embryo Ce

Genes expressed at this stage: WBPaper00040986 (80):
dhhc-10, tps-2, nhr-25, nhr-171, lin-26, nhr-67, tbx-11, hlh-3, nhr-49, ama-1, dpy-31, tbx-9, cnd-1, rbm-26, cep-1, eef-1A.1, dpl-1, unc-130, nhr-69, tbx-8, lin-39, mab-5, nhr-23, ceh-32, gadr-1,
F16B12.6, ceh-43, R144.3, ceh-41, mnm-2, sup-37, ceh-6, moe-3, B0310.2, elt-6, F21D5.9, lsy-27, fkh-4, rad-54.L2, tbx-35, nfyb-1, C50F7.5, lin-32, nhr-68, ceh-16, pal-1, egl-27, swsn-7, pros-1, T22C8.3,
pha-4, attf-4, ceh-36, sdz-28, dsl-1, ttx-3, alr-1, zip-8, eor-1, cdc-5L, nhr-2, mep-1, egl-5, elt-1, sma-9, glp-1, saeg-2, madf-10, pgp-3, C25D7.10, pbrm-1, tlp-1, vab-7, myrf-2, ceh-21,
lin-11, ges-1, mir-57, hlh-16, die-1
